Organism: Caenorhabditis elegans
Source: WormEnrichr library GO Biological Process 2018
Set type: genes annotated to a Gene Ontology biological process

Genes (12):
B0336.13 gtf-2A2 mdt-6 sna-1 taf-11.1 taf-11.2 taf-11.3 taf-12 taf-6.1 taf-6.2 taf-7.1 taf-7.2

Gene set: RNA polymerase II transcriptional preinitiation complex assembly (GO:0051123)
